Organism: Saccharomyces cerevisiae
Source: YeastEnrichr library GO Biological Process 2018
Set type: genes annotated to a Gene Ontology biological process

Genes (30):
SRY1 CIC1 SUE1 RKR1 DAL2 APE2 DPL1 RPT2 APA2 CHA4 TMA108 ISC1 APA1 STE23 DAL4 BAR1 DAL7 LAP2 NTE1 DAL82 NTA1 HNT2 YSP3 SKI7 DUR1
DUR3 AAP1 DAL3 MCX1 NMA111

Gene list: organonitrogen compound catabolic process (GO:1901565)
